negative regulation of tolerance induction
Rattus norvegicus, Gene Ontology annotations

Any process that stops, prevents, or reduces the frequency, rate, or extent of tolerance induction.

Identifier: GO:0002644
Synonyms: down regulation of tolerance induction; down-regulation of tolerance induction; downregulation of tolerance induction
Parent terms: is a regulation of tolerance induction; is a negative regulation of immune system process; is a negative regulation of developmental process; is a negative regulation of multicellular organismal process
Regulates: negatively regulates tolerance induction
Child terms with annotated genes: negative regulation of T cell tolerance induction (1); negative regulation of lymphocyte anergy (1)
Aspect: biological process
Evidence codes: ISO sequence orthology

Genes annotated directly (1):
- Pdcd1 (programmed cell death 1): acts upstream of or within, ISO

Further genes annotated to more specific terms (1):
Cd86
